Organism: Nakaseomyces glabratus CBS 138
Source: Gene Ontology annotations
Aspect: molecular function
Evidence codes: IEA electronic annotation

Genes annotated directly (3):
- ADK1 (adenylate kinase ADK1): enables, IEA
- CAGL0L09867g: enables, IEA
- CAGL0L11902g: enables, IEA

Further genes annotated to more specific terms (1):
CAGL0K09086g

GO term: nucleobase-containing compound kinase activity
Catalysis of the transfer of a phosphate group, usually from ATP or GTP, to a nucleobase, nucleoside, nucleotide or polynucleotide substrate.
Identifier: GO:0019205
Parent terms: is a kinase activity
Child terms with annotated genes: nucleoside monophosphate kinase activity (1); polynucleotide 5'-hydroxyl-kinase activity (1)
